Gene set: PMC3181269__F1
Species: Homo sapiens
Database: Harmonizome dataset PFOCR Pathway Figure Associations 2023
Description: Mammalian Triacylglycerol Metabolism: Synthesis, Lipolysis and Signaling (Pathway Figure Optical Character Recognition, )
Study: PMC3181269
Link: https://pfocr.wikipathways.org/figures/PMC3181269__F1.html
Set type: pathway

Genes (12):
MGAT1, MGAT2, GPAT2, GPAT4, DGAT2, AGPAT2, LPA, GPAT3, PC, AGPAT3, AGPAT1, DGAT1
